# PMC10820555__F3

Organism: Homo sapiens
Source: Harmonizome dataset PFOCR Pathway Figure Associations 2024
Set type: pathway
Association: protein-pathway associations extracted from figures in published literature
Measurement: association by literature curation

Study on the Pharmacological Mechanism of Icariin for the Treatment of Alzheimer’s Disease Based on Network Pharmacology and Molecular Docking Techniques (Pathway Figure Optical Character Recognition, )

Genes (12):
- ALDOA (aldolase, fructose-bisphosphate A)
- BIK (BCL2 interacting killer)
- CUL2 (cullin 2)
- DAO (D-amino acid oxidase)
- EPO (erythropoietin)
- GAPDH (glyceraldehyde-3-phosphate dehydrogenase)
- LDHA (lactate dehydrogenase A)
- PDK1 (pyruvate dehydrogenase kinase 1)
- PFKL (phosphofructokinase, liver type)
- STAT3 (signal transducer and activator of transcription 3)
- TFRC (transferrin receptor)
- TLR4 (toll like receptor 4)

Study: PMC10820555
Link: https://pfocr.wikipathways.org/figures/PMC10820555__F3.html
